# small middle ear ossicles

Organism: Mus musculus
Source: Mouse Genome Informatics, Mammalian Phenotype annotations of single-gene genotypes

reduced size of the three bones of the middle ear

Genes whose perturbation gives this phenotype (2):
- Gdf6 (growth differentiation factor 6): Gdf6<tm1Kng>/Gdf6<tm1Kng> PMID:12606286
- Scube3 (signal peptide, CUB domain, EGF-like 3): Scube3<m1Mhda>/Scube3<m1Mhda> PMID:27815347

Further genes annotated to more specific terms (15):
- Chd7 (chromodomain helicase DNA binding protein 7)
- Dlx1 (distal-less homeobox 1)
- Dlx2 (distal-less homeobox 2)
- Fgfr1 (fibroblast growth factor receptor 1)
- Foxc2 (forkhead box C2)
- Gas1 (growth arrest specific 1)
- Gbx2 (gastrulation brain homeobox 2)
- Hapln1 (hyaluronan and proteoglycan link protein 1)
- Hoxa1 (homeobox A1)
- Kl (klotho)
- Msx1 (msh homeobox 1)
- Nkx3-2 (NK3 homeobox 2)
- Tbx1 (T-box 1)
- Tcof1 (treacle ribosome biogenesis factor 1)
- Tshz1 (teashirt zinc finger family member 1)

Identifier: MP:0030123
Synonyms: small middle ear bones
Parent terms: is a abnormal middle ear ossicle morphology
Child terms with annotated genes: small malleus (7); small incus (4); middle ear ossicle hypoplasia (9); small gonial bone (6); small stapes (5)
